DBNDD1 (Homo sapiens): relations recorded in MSigDB transcription factor motif sets

DBNDD1 has its expression controlled by MYOD1; REPIN1.